Organism: Homo sapiens
Source: miEAA, miRBase Seed family mature

microRNAs (1):
- hsa-miR-6777-3p

microRNA set: CCACUCU
